Organism: Homo sapiens
Source: GeneSigDB
Tissue: Stem Cell
Study organism: Human
Platform: affy_HuGeneFL
Source paper: PMID 15741219, Table31

Genes (33):
ATM, GADD45A, CDKN1A, PCBP4, PPP1R15A, BRCA1, ABL1, BCL2, SMC1A, RBBP8, BCL2L1, CIDEB, GTSE1, RB1, APAF1, FANCG, PCNA, HUS1, RAD9A, MYC, SESN1, TMEM158, MLH1, AIFM1, RAD21,
CHEK1, CDKN2A, RAD1, NBN, RAD17, ATR, BAX, TP53

Signature: StemCell_Roth05_33genes
Table 3. Expression of selected genes involved in DNA repair and cell-cycle control in hTERT-transduced T cells * Call: absent.
